# T cell activation

Organism: Homo sapiens
Source: Harmonizome dataset GO Biological Process Annotations 2025
Set type: biological process
Association: gene-biological process associations from curated gene annotations
Measurement: association by literature curation

The change in morphology and behavior of a mature or immature T cell resulting from exposure to a mitogen, cytokine, chemokine, cellular ligand, or an antigen for which it is specific. (Gene Ontology, GO_0042110)

Genes (115):
ADA, CASP8, CCL19, CCL21, CCR7, CD1C, CD2, CD247, CD27, CD276, CD28, CD3D, CD3E, CD4, CD44, CD7, CD70, CD74, CD80, CD84, CD86, CD8A, CD8B, CEACAM21, CHD7,
CLEC7A, CLSTN1, CRTAM, CTPS1, CUL4A, CXADR, DCAF12, DDOST, DLL4, DPP4, EBI3, EIF2AK4, F2RL1, FKBP1A, FOXP3, GATA3, GPHRA, GRB2, HSPD1, ICOSLG, IFNA1, IFNA10, IFNA14, IFNA16, IFNA17,
IFNA2, IFNA21, IFNA4, IFNA5, IFNA6, IFNA7, IFNA8, IFNB1, IFNE, IFNK, IFNW1, IL2, IL4, INS, IRF4, ITK, JAG2, JAML, KIF13B, KIT, LCK, LEP, LEPROT, LFNG, LMBR1L,
LY9, MDK, MICA, MICB, MSN, NCK1, NCK2, NCOR2, NHEJ1, NLRC3, PIK3CG, PIK3R1, PIK3R2, PIK3R3, PPP3CA, PPP3CB, PTPN2, PTPN22, PTPN6, PTPRC, RAB29, RASGRP1, RBX1, RHOH, SCRIB,
SLA2, SLAMF6, SLAMF7, SLAMF9, SOS1, SOX4, SPNS1, TANK, TARP, TNFRSF4, TNFSF14, TNFSF4, TOX4, TREML2, ZAP70

Link: http://amigo.geneontology.org/amigo/term/GO:0042110
